fructose 2,6-bisphosphate metabolic process
Gallus gallus, Gene Ontology annotations

The chemical reactions and pathways involving fructose 2,6-bisphosphate. The D enantiomer is an important regulator of the glycolytic and gluconeogenic pathways. It inhibits fructose 1,6-bisphosphatase and activates phosphofructokinase.

Identifier: GO:0006003
Synonyms: fructose 2,6-bisphosphate metabolism
Parent terms: is a organophosphate metabolic process; is a carbohydrate derivative metabolic process
Aspect: biological process
Evidence codes: IBA biological aspect of ancestor; IEA electronic annotation

Genes annotated directly (1):
- PFKFB4 (6-phosphofructo-2-kinase/fructose-2,6-biphosphatase 4): involved in, IEA

Genes annotated directly: involved in, IEA; IBA (4):
- PFKFB1 (6-phosphofructo-2-kinase/fructose-2,6-biphosphatase 1)
- PFKFB2 (6-phosphofructo-2-kinase/fructose-2,6-biphosphatase 2)
- PFKFB3 (6-phosphofructo-2-kinase/fructose-2,6-biphosphatase 3)
- Q91348
